microRNA set: CCUAAAU
Species: Homo sapiens
Database: miEAA, miRBase Seed family mature

microRNAs (1):
hsa-miR-5009-3p
